preaxial polydactyly I
Rattus norvegicus, Rat Genome Database disease ontology annotations

A polydactyly characterized by the duplication of one or more skeletal components of a biphalangeal thumb and/or hallux that has material basis in homozygous mutation in the GLI1 gene (165220) on chromosome 12q13.

Identifier: DOID:0060987
Synonyms: PPD1; preaxial polydactyly type 1; Thumb polydactyly
Parent terms: is a autosomal recessive disease; is a Preaxial Polydactyly
Evidence codes: ISO sequence orthology

Genes annotated directly (1):
- Gli1 (GLI family zinc finger 1): ISO from OMIM; ISO from ClinVar PMID:25741868
